Posterior column ataxia-retinitis pigmentosa syndrome
Homo sapiens, Orphanet rare diseases and associated genes

Posterior column ataxia - retinitis pigmentosa is characterized by the association of progressive sensory ataxia and retinitis pigmentosa.

Identifier: ORPHA:88628
Parent terms: is a Autosomal recessive degenerative and progressive cerebellar ataxia; is a Rare syndromic intellectual disability without multiple congenital anomalies/dysmorphic syndrome

Associated genes (1):
- FLVCR1 (FLVCR choline and heme transporter 1): disease-causing germline mutation(s), PMID:21267618 PMID:20301317
